Organism: Rattus norvegicus
Source: miEAA, miRWalk GO mature

microRNAs (6):
- rno-miR-30c-5p
- rno-miR-30b-5p
- rno-miR-30a-5p
- rno-miR-30e-5p
- rno-miR-31a-5p
- rno-miR-30d-5p

microRNA set: GO0034613 cellular protein localization
